# Cryopyrin-Associated Periodic Syndromes

Organism: Homo sapiens
Source: Harmonizome dataset DisGeNET Gene-Disease Associations
Set type: disease
Association: gene-disease associations curated from genetic association studies
Measurement: genetic association by data aggregation from genome-wide association and other genetic association studies

Genes (39):
ATN1 CAPS CARD8 CASP1 CDA EGF IFNG IL10 IL17A IL18 IL1A IL1B IL1RN IL6 IRAK4 KLK3 LCN2 MEFV MME MPO MVK MYD88 NLRC4 NLRP3 NOD2
NPPA PCLO PLCG2 PSTPIP1 PYCARD RENBP SAA1 SAA2 SH2B2 SOST STS TLR4 TNF TNFRSF1A

Link: https://www.disgenet.org/browser/0/1/0/C2316212
